Organism: Homo sapiens
Source: Harmonizome dataset GTEx Tissue-Specific Aging Signatures
Set type: tissue sample
Association: gene-tissue sample associations by differential expression of gene across tissue samples
Measurement: gene expression by RNA-seq

Increased expression (1):
EYA4

Set: GTEx Stomach 20-29 vs 50-59
aging signature described by "GTEx [Tissue] [Background Age] vs [Sample Age]" (Genotype Tissue Expression)
